GO term: pyridoxamine phosphate oxidase activity
Species: Xenopus tropicalis
Database: Gene Ontology annotations
Description: Catalysis of the reaction: pyridoxamine 5'-phosphate + H2O + O2 = pyridoxal 5'-phosphate + NH4+ + H2O2. This activity can also oxidize pyridoxine 5'-phosphate to pyridoxal 5'-phosphate + H2O2.
Identifier: GO:0004733
Parent terms: is a oxidoreductase activity, acting on the CH-NH2 group of donors, oxygen as acceptor
Aspect: molecular function
Evidence codes: IBA biological aspect of ancestor; IEA electronic annotation

Genes annotated directly (1):
- pnpo (pyridoxamine 5'-phosphate oxidase): enables, IEA; IBA
